Pathway: RAC1 GTPase cycle
Species: Rattus norvegicus
Database: Reactome, Enrichment Map gene sets
Identifier: R-RNO-9013149.1
Note: members projected from human orthologs

Genes (171):
Dock5, Nckap1, Farp2, Pkn1, Cyba, Iqgap2, Kalrn, Epha2, Dock4, Abr, Arhgap29, Mcf2l, Cdc42, Pld2, Wasf3, Arhgdib, Dock7, Vav2, Plekhg6, Depdc1b, Arhgap25, Mcf2, Arhgap9, Dock10, Ect2,
Arhgap23, Ykt6, Nisch, Arhgap31, Sos2, Cdc42bpa, Wasf2, Cdc42ep4, Vamp3, Gmip, Arhgap12, Rasgrf2, Abi1, Rac1, Pak6, Arhgap4, Fermt2, Bcr, Vav1, Cybb, Nox3, Arhgef5, Trio, Esyt1, Sh3bp1,
Dock6, Vrk2, Arap2, Als2, Plekhg2, AABR07032856.1, Arhgap17, Cyfip1, Taok3, Cyfip2, Slc1a5, Myo9b, Noxo1, Arap1, Pik3r1, Fam13b, Arhgef10, Arhgef39, Arap3, Abl2, Abi2, Diaph3, Emd, Pak2, Prex1,
Git2, Ralbp1, Snap23, Nox1, Nckap1l, Arhgef6, Arhgap27, Amigo2, Pard6a, Prex2, Arhgap20, Cav1, Vangl1, Arhgap15, Arhgap5, Arhgef19, Jag1, Tfrc, Srgap3, Arhgef15, Pkn2, Iqgap1, Fgd5, Ncf4, Swap70,
Dock8, Pak3, Pld1, Baiap2, Pik3ca, Chn2, Arhgap30, Dock2, Spata13, Arhgdia, Arhgap1, Sos1, Syde2, Wasf1, Fam13a, Arhgap33, Ktn1, Tiam1, Ngef, Arhgef25, Arhgap35, Brk1, Noxa1, Tagap, Cit,
Ophn1, Pik3r2, Rbm39, Itgb1, Mpp7, Gna13, Arhgap45, Arhgef11, Arhgap32, Srgap1, Lamtor1, Nhs, Dlc1, Arhgap24, Lbr, Arhgap22, Pak5, Garre1, Plekhg1, Arhgap21, Fmnl1, Racgap1, Vav3, Arhgef7, Rab7a,
Iqgap3, Plekhg3, Dock11, Cdc42ep1, Arhgap44, Tiam2, Git1, Ncf2, Def6, Srgap2, Dock3, Pak4, Arhgap26, Arhgap42, Arhgap10, Farp1, Pak1, Mcam, Pik3r3, Baiap2l1, Ncf1
